GO term: regulation of growth
Species: Danio rerio
Database: Gene Ontology annotations
Description: Any process that modulates the frequency, rate or extent of the growth of all or part of an organism so that it occurs at its proper speed, either globally or in a specific part of the organism's development.
Identifier: GO:0040008
Parent terms: is a regulation of biological process
Regulates: regulates growth
Child terms with annotated genes: regulation of cell growth (47); regulation of growth rate (2); negative regulation of growth (12); positive regulation of growth (16); regulation of developmental growth (60)
Aspect: biological process
Evidence codes: IEA electronic annotation; IGI genetic interaction; IMP mutant phenotype

Genes annotated directly (6):
- gap43 (growth associated protein 43): involved in, IEA
- ddx52 (DExD-box helicase 52): acts upstream of or within, IMP PMID:34323273
- mrap2a (melanocortin 2 receptor accessory protein 2a): acts upstream of or within, IGI with ZFIN:ZDB-GENO-130226-3, ZFIN:ZDB-MRPHLNO-130913-2 PMID:23869017; IGI with ZFIN:ZDB-GENO-130226-3, ZFIN:ZDB-MRPHLNO-130913-3 PMID:23869017
- agrp (agouti related neuropeptide): acts upstream of or within, IGI with ZFIN:ZDB-GENO-130226-3, ZFIN:ZDB-MRPHLNO-130226-1 PMID:22245570
- mc4r (melanocortin 4 receptor): acts upstream of or within, IGI with ZFIN:ZDB-GENO-130226-3, ZFIN:ZDB-MRPHLNO-130226-1 PMID:22245570; IGI with ZFIN:ZDB-GENO-130226-3, ZFIN:ZDB-MRPHLNO-130913-2 PMID:23869017; IGI with ZFIN:ZDB-GENO-130226-3, ZFIN:ZDB-MRPHLNO-130913-3 PMID:23869017
- socs6a (suppressor of cytokine signaling 6a): involved in, IEA

Further genes annotated to more specific terms (78):
- cpt1b (carnitine palmitoyltransferase 1B (muscle))
- hhex (hematopoietically expressed homeobox)
- larp7 (La ribonucleoprotein 7, transcriptional regulator)
- smn1 (survival of motor neuron 1, telomeric)
- wfdc1 (WAP four-disulfide core domain 1)
- sema3d (sema domain, immunoglobulin domain (Ig), short basic domain, secreted, (semaphorin) 3D)
- ruvbl1 (RuvB-like AAA ATPase 1)
- epha4a (eph receptor A4a)
- slc39a11 (solute carrier family 39, member 11)
- l1camb (L1 cell adhesion molecule, paralog b)
- kazald2 (Kazal-type serine peptidase inhibitor domain 2)
- prrx1b (paired related homeobox 1b)
- cdh2 (cadherin 2, type 1, N-cadherin (neuronal))
- sh3bp4a (SH3-domain binding protein 4a)
- si:ch73-330k17.3 (si:ch73-330k17.3)
- kmt5b (lysine methyltransferase 5B)
- bap1 (BRCA1 associated deubiquitinase 1)
- becn1 (beclin 1, autophagy related)
- kmt5c (lysine methyltransferase 5C)
- mapk14a (mitogen-activated protein kinase 14a)
- cox7a1 (cytochrome c oxidase subunit 7A1)
- epha4b (eph receptor A4b)
- minar1 (membrane integral NOTCH2 associated receptor 1)
- orc1 (origin recognition complex, subunit 1)
- mstnb (myostatin b)
- asb11 (ankyrin repeat and SOCS box containing 11)
- sec14l8 (SEC14-like lipid binding 8)
- jupa (junction plakoglobin a)
- shha (sonic hedgehog signaling molecule a)
- ncaldb (neurocalcin delta b)
- l1cama (L1 cell adhesion molecule, paralog a)
- pard3ab (par-3 family cell polarity regulator alpha, b)
- dscamb (DS cell adhesion molecule b)
- mycbp2 (MYC binding protein 2)
- hdac1 (histone deacetylase 1)
- gjd2b (gap junction protein delta 2b)
- tbx20 (T-box transcription factor 20)
- slc44a4 (solute carrier family 44 member 4)
- dip2ba (DIP2 acetate--CoA ligase B (putative)a)
- yap1 (Yes1 associated transcriptional regulator)
- setd3 (SET domain containing 3, actin histidine methyltransferase)
- dnph1 (2'-deoxynucleoside 5'-phosphate N-hydrolase 1)
- shtn1 (shootin 1)
- casp9 (caspase 9, apoptosis-related cysteine peptidase)
- lin28b (lin-28 RNA binding posttranscriptional regulator B)
- plxna3 (plexin A3)
- lats2 (large tumor suppressor kinase 2)
- ext2 (exostosin glycosyltransferase 2)
- extl3 (exostosin like glycosyltransferase 3)
- clstn1 (calsyntenin 1)
- lamtor2 (late endosomal/lysosomal adaptor, MAPK and MTOR activator 2)
- mxra5a (matrix-remodelling associated 5a)
- lin7a (lin-7 cell polarity scaffold A)
- kif15 (kinesin family member 15)
- wnt4 (wingless-type MMTV integration site family, member 4)
- tncb (tenascin Cb)
- nsmfb (NMDA receptor synaptonuclear signaling and neuronal migration factor b)
- cdk9 (cyclin dependent kinase 9)
- pdzd11 (PDZ domain containing 11)
- osgin2 (oxidative stress induced growth inhibitor family member 2)
- chrna1 (cholinergic receptor nicotinic alpha 1 subunit)
- igfbp2b (insulin like growth factor binding protein 2b)
- trpc6a (transient receptor potential cation channel, subfamily C, member 6a)
- rptor (regulatory associated protein of MTOR, complex 1)
- igfbp2a (insulin like growth factor binding protein 2a)
- kazald3 (Kazal-type serine peptidase inhibitor domain 3)
- plcd4a (phospholipase C, delta 4a)
- pik3ca (phosphatidylinositol-4,5-bisphosphate 3-kinase, catalytic subunit alpha)
- dcc (DCC netrin 1 receptor)
- igfbp7 (insulin like growth factor binding protein 7)
- supv3l1 (SUV3-like helicase)
- slit3 (slit homolog 3 (Drosophila))
- fto (FTO alpha-ketoglutarate dependent dioxygenase)
- spast (spastin)
- nme6 (NME/NM23 nucleoside diphosphate kinase 6)
- ewsr1a (EWS RNA binding protein 1a)
- atg5 (ATG5 autophagy related 5 homolog (S. cerevisiae))
- ruvbl2 (RuvB-like AAA ATPase 2)
